# TIGD1 (tigger transposable element derived 1)

Organism: Homo sapiens
Source: ChEA3 tissue library, liver
Content: genes co-expressed with the factor in samples of this tissue

Co-expressed genes (300):
ZNF471, RP11-484L7.2, ADAM32, POU5F2, UNC80, DDHD1, TAS2R30, ERVW-1, FGF13, CCDC169, GADL1, SHPRH, STK33, INTU, RP11-453N18.1, AL023806.1, TBC1D32, CTD-2554C21.2, TAS2R18P, RP11-420A21.1, RP1-76C18.1, LHFPL5, NPAP1, FAM228B, CCDC144BP,
KIAA0825, ZNF407, CAPS2, CFAP69, APOL4, CCDC122, LCLAT1, AC008072.1, GGNBP1, ZNF37A, BMP2KL, IGFL4, OMG, RP11-203I2.2, CYB5R4, EPPIN, RP11-677N16.1, RP11-749H20.3, REDIC1, DELEC1, RPL7L1P10, BIRC6, OLA1P3, LRRTM2, CHP2,
NOPCHAP1, CCDC144A, ZNF460, AP002962.1, CLASP2, CYP46A1, ZNF37BP, EFHC1, CHRM5, EFCAB3, CLN5, GLB1L3, RP11-288K12.1, CCDC30, DYNAP, VPS13C, AC003989.4, MTRFR, TAS2R15P, REV3L, RP11-176H8.1, TMEM182, TEX35, RP11-536C10.3, VPS13B,
FBXO15, RP11-216N14.7, RP11-9J18.1, HELB, RP11-15J10.8, TMC2, SF3A3P1, AC079807.3, ZNF519, KIAA1328, RLIMP1, B4GALNT2, RPS3P2, ATAD2B, WDR7, TYRO3P, TMEM236, FCRL5, CYB5R5, SYCP1, RP11-631M6.3, RP11-311B14.1, ZC3H11D, PUS7L, RP1-37M3.8,
MYCBP2, IQCF3, ZNF562, PGBD2, FRK, ADAMTSL3, RP11-455G16.1, AL596220.1, SUCLG2P4, RP11-95J11.1, TTC34, AGO3, RP11-393I2.2, GALR1, MBD5, EBLN2, KCNV1, CTC-287O8.1, RAB11FIP1P1, CTD-2265D6.2, NDUFA8P1, RAB5CP1, SHC4, ZNF670-ZNF695, XRN1,
RP11-208G20.3, ATP6V1G1P6, RP11-17E4.1, RP11-386I23.1, RP11-74M13.4, DMXL1, TAS2R64P, POTEC, RP11-1060J15.3, RICTOR, RP11-526A4.1, ZNF493, ZSCAN30, PRDM5, RP11-571F15.2, ANKAR, SLC14A2, YBX1P3, ADGB, TNRC6B, PRSS48, DDX18P5, AC004076.7, FCF1P5, CCDC125,
BTF3P12, RALGAPA1, RGR, PSMD10P1, SHOC1, ERVFRD-1, SMG1P4, ZNF233, TBCK, CHD9, ATXN3, SPATA31G1, RPS4XP5, MMS22L, RP11-157K17.5, RP11-272L13.4, AFG2A, DICER1, RP4-814D15.1, LINC02898, PCM1, SULT1C5P, RAPGEF6, CTD-2339M3.1, TET2,
TPRXL, HSPE1P19, RP11-254B13.4, USP34, RGMA, NF1, ZNF780A, ZNF280D, OR7A5, MDN1, FNIP1, SETD2, ILF2P1, FER, SETX, RC3H1, LDHAL6CP, TIMM9P1, TRIM33, HMGB1P23, RPL35AP23, RP11-64D22.1, TTC21B, NIPBL, PHC3,
RP11-188C12.2, PIGFP2, ZNF451, PHB1P2, AC104978.1, AIG1P1, NIP7P3, SMG1P5, PHF3, FRYL, RP5-1063M23.3, TAS2R50, KMT2C, USP33, RP11-226E21.4, RP11-220I1.4, SZT2, RP11-646I6.3, POU2F1, CSPG4P12, EIF4E2P1, RP11-506H20.2, METTL21AP1, RP11-797J4.1, C8orf34,
RP11-737O24.3, CTD-2381F24.1, LYST, HNRNPA1P54, RP1-95L4.2, MTCO3P19, TAS2R13, BRD7P4, PCDHA4, ATM, RPS2P44, TSPAN19, SPINK9, KNOP1P2, ACOT11, AURKAP1, VPS13D, QRSL1P3, RP11-430H12.2, RPL3P6, RP11-666F17.2, TPM3P1, HTN1, NOS1, ANKUB1,
PEAK1, UBR3, TSHR, HMGN1P2, CDC42BPA, SMG1P3, ATP5MFP6, CACYBPP1, ARID2, ERCC6L2, AC006994.1, AC003080.4, MKLN1, RPAP2, NECTIN4-AS1, DDI2, TAS2R46, LRBA, INTS6, MTCYBP14, RP11-397P13.6, BRWD1, ALG11, RPS29P22, GOLGB1,
TRPM7, KANSL1L, SMAD2, PDZD9, ARID1B, MCM9, SPATA6L, AC069063.1, ZBTB37, LINS1, LCOR, RPL7P11, POFUT3, ZNF621, PRDM7, MED13, CHMP1B2P, GTF3AP2, CCDC171, FAM151B, CHD1, CFL1P1, RP11-108A14.2, MLANA, UBR2
